# Bone morphogenetic proteins (BMP)

Organism: Homo sapiens
Source: HGNC gene groups

Bone morphogenetic proteins ( BMPs ) are a group of growth factors also known as cytokines and as metabologens. Originally discovered by their ability to induce the formation of bone and cartilage, BMPs are now considered to constitute a group of pivotal morphogenetic signals, orchestrating tissue architecture throughout the body. The important functioning of BMP signals in physiology is emphasized by the multitude of roles for dysregulated BMP signalling in pathological processes. Cancerous disease often involves misregulation of the BMP signalling system. Absence of BMP signalling is, for instance, an important factor in the progression of colon cancer, and conversely, overactivation of BMP signalling following reflux-induced esophagitis provokes Barrett's esophagus and is thus instrumental in the development of adenocarcinoma in the proximal portion of the gastrointestinal tract.

Members (11):
- BMP10 (bone morphogenetic protein 10)
- BMP2 (bone morphogenetic protein 2)
- BMP3 (bone morphogenetic protein 3)
- BMP5 (bone morphogenetic protein 5)
- BMP8A (bone morphogenetic protein 8a)
- BMP4 (bone morphogenetic protein 4)
- BMP6 (bone morphogenetic protein 6)
- BMP8B (bone morphogenetic protein 8b)
- BMP7 (bone morphogenetic protein 7)
- BMP15 (bone morphogenetic protein 15)
- BMP1 (bone morphogenetic protein 1)

Identifier: HGNC group 455
Parent terms: subgroup of Transforming growth factor beta superfamily
